microRNA set: cellular response to glucose stimulus (GO:0071333)
Species: Rattus norvegicus
Database: miEAA, GO Annotations indirect mature

microRNAs (38):
rno-let-7d-5p, rno-miR-1-3p, rno-miR-100-5p, rno-miR-124-3p, rno-miR-132-3p, rno-miR-133a-3p, rno-miR-133a-5p, rno-miR-133b-3p, rno-miR-146a-5p, rno-miR-15b-5p, rno-miR-16-5p, rno-miR-181a-5p, rno-miR-190a-5p, rno-miR-19b-3p, rno-miR-203a-3p, rno-miR-206-3p, rno-miR-212-3p, rno-miR-221-5p, rno-miR-223-3p, rno-miR-25-3p, rno-miR-26b-5p, rno-miR-27b-3p, rno-miR-290, rno-miR-29a-3p, rno-miR-30a-3p,
rno-miR-30a-5p, rno-miR-30c-5p, rno-miR-320-3p, rno-miR-338-3p, rno-miR-34a-5p, rno-miR-378a-3p, rno-miR-383-5p, rno-miR-433-3p, rno-miR-450a-5p, rno-miR-499-5p, rno-miR-92b-3p, rno-miR-99a-5p, rno-miR-99b-5p
